PMC3109223__F1
Homo sapiens, Harmonizome dataset PFOCR Pathway Figure Associations 2024

MTOR signaling pathway (Pathway Figure Optical Character Recognition, )

Study: PMC3109223
Link: https://pfocr.wikipathways.org/figures/PMC3109223__F1.html
Set type: pathway
Association: protein-pathway associations extracted from figures in published literature
Measurement: association by literature curation

Genes (7):
CTNNB1, EIF4E, PDK1, PTEN, RHEB, TSC1, TSC2
